Gene set: WP_MITOCHONDRIAL_IMMUNE_RESPONSE_TO_SARS_COV_2
Species: Homo sapiens
Database: MSigDB 2026.2.Hs, WikiPathways
Description: Mitochondrial immune response to SARS CoV 2
Exact source: WP5038

Members (33):
- ACAD9 (acyl-CoA dehydrogenase family member 9)
- ACE (angiotensin I converting enzyme)
- ACE2 (angiotensin converting enzyme 2)
- AGTR1 (angiotensin II receptor type 1)
- AGTR2 (angiotensin II receptor type 2)
- BCS1L (BCS1 ubiquinol-cytochrome c reductase complex chaperone)
- CGAS (cyclic GMP-AMP synthase)
- CTSL (cathepsin L)
- ECSIT (ECSIT signaling integrator)
- IFIH1 (interferon induced with helicase C domain 1)
- IKBKE (inhibitor of nuclear factor kappa B kinase subunit epsilon)
- IRF3 (interferon regulatory factor 3)
- IRF7 (interferon regulatory factor 7)
- MAVS (mitochondrial antiviral signaling protein)
- NDUFAF1 (NADH:ubiquinone oxidoreductase complex assembly factor 1)
- NDUFB9 (NADH:ubiquinone oxidoreductase subunit B9)
- NFKB1 (nuclear factor kappa B subunit 1)
- NFKB2 (nuclear factor kappa B subunit 2)
- NLRX1 (NLR family member X1)
- NOX1 (NADPH oxidase 1)
- PHB1 (prohibitin 1)
- PHB2 (prohibitin 2)
- REN (renin)
- RIGI (RNA sensor RIG-I)
- STING1 (stimulator of interferon response cGAMP interactor 1)
- TBK1 (TANK binding kinase 1)
- TICAM1 (TIR domain containing adaptor molecule 1)
- TLR3 (toll like receptor 3)
- TLR7 (toll like receptor 7)
- TMPRSS2 (transmembrane serine protease 2)
- TOMM70 (translocase of outer mitochondrial membrane 70)
- TRAF3 (TNF receptor associated factor 3)
- TRAF6 (TNF receptor associated factor 6)
